ZNF232 (zinc finger protein 232)
Homo sapiens, ChEA3 tissue library, skin

Content: genes co-expressed with the factor in samples of this tissue

Co-expressed genes (300):
STYXL1, SNU13, TMEM258, TPI1, NOP10, RANGRF, RAE1, MEA1, POLR1C, TMEM179B, MRPL18, COX6A1, CCDC51, NUTF2, RPS19, TRAPPC2L, UQCC2, MRPL27, NBDY, ROMO1, PSMB3, NOP16, POLR2I, NDUFB9, POLR1H,
TMEM208, ATP5MC1, CIAPIN1, GRPEL1, NDUFA7, SMYD5, MRPS18A, CHCHD1, RPP25L, SMIM26, ATP5MC2, COA4, PRDX2, TOMM5, NSMCE1, HIGD2A, NUDT5, POLR2F, CDC26, PSMB5, SUGCT, EIF6, PPCDC, POLR2G, HINT1,
MIF4GD, SDHAF2, SF3B5, OST4, BSCL2, ATP5PO, UQCR10, SLC25A19, ECE2, DRG1, ADSL, SNRPF, SSR4, LSM2, PSENEN, TMEM9, DGUOK, WDR83OS, BOLA2B, GNG5, ERVMER34-1, C19orf53, AC024592.12, RPP21, LSM10,
SNRPC, TPI1P1, AAAS, ATP5MF, TMA7, LAMTOR2, MTCH2, CCDC167, NDUFC1, SMIM22, NR2C2AP, SNRNP25, EIF3I, SYNJ2BP-COX16, OTUB1, MRPL22, CIAO2B, COX14, TIMCC, ZNF691, IFITM1, UBE2L6, DYNLRB1, COMMD9, SRI,
MRPL17, RP11-411B6.6, NDUFB8, TRMT112, PSME1, MYBPHL, COX17, GOT1, BCAP31, MRPL48, SEC61G, EMG1, NDUFA3, SLC25A5, KRTCAP2, NDUFB4, COMMD1, HAX1, PHF5A, DAD1, COX4I1, LAMTOR1, GTF3C6, TMEM256, MCRS1,
ACP1, HMGCL, BOLA3, ERAL1, C14orf119, TIMM23, COA3, CHCHD5, PSMC4, PPIE, EOLA2, EXOSC1, C11orf98, EXOSC2, PSME2, ATP5ME, TXN2, ATP6V1F, MRM2, RBM4, BANF1, SIRPB2, LYLDT1, EIF3K, TIMM10,
CD40, SNRPD2, MRPS21, TMEM126A, PAM16, EIF2B3, ELOB, NDUFA13, PRR13, CHCHD4, ILF2, SDHB, TUBG1, ALG8, MRPL53, SDF2, TIMM8A, ERI3, ANKRD13C-DT, ATRAID, WDR54, RP11-208G20.2, MYL6B, MIEN1, NDUFAB1,
NHP2, ECH1, TMEM186, SYS1, CAMP, ARPC1A, JAGN1, ELP5, ERGIC3, POLR2H, BLOC1S1, AP1M2, CH507-42P11.2, NDUFA8, RPS26, CHMP4A, ORMDL2, NDUFB10, EDC3, PSMB7, DPM2, NDUFA2, CYB561D2, PGAP2, RP11-462H3.2,
NDUFA6, NDUFAF1, PARS2, TIMM17B, GEMIN7, RAET1G, GOLT1A, DPCD, SNRPE, NDUFA12, PDCD2L, TMX2, UBE2L3, MRPL11, RNF181, MRPS18B, ELP6, BRK1, METTL1, SERF2, NME1, TIMM8B, PRPH2, UBL5, MRPL24,
ATP6V1G2-DDX39B, TWNK, MAD2L1BP, DDOST, RNF113A, DPH2, CDK5, NDUFS8, DASS-161H22.6, PSMB1, AC004967.7, SELENOW, TMEM11, BUD31, NDUFC2-KCTD14, PSMD13, DPY30, NPM3, MRPL36, TMEM14B, DPH5, SNX11, RNF5, MORN4, PSMA1,
SCNM1, PSMB6, CDK5RAP1, CCDC169-SOHLH2, IFT52, NUP93, LSM6, FARSB, CTD-2192J16.15, TRAPPC4, POLR2C, TMEM106C, EIF2D, SSBP1, RAN, DUSP13B, HDDC3, MRPL43, FDFT1, GAPDH, MRPL2, EIF4E2, PMS2P1, MRPL49, COQ5,
UQCR11, RPL36AL, FAM24B, ATF4P1, ATF4P2, ZCCHC17, TMEM253, MRPS7, PDZD11, RABEPK, ELOF1, UXT, STOML2, RP11-417L14.1, PMF1, RP11-545M17.3, OR7E91P, APTX, GSTZ1, SNRNP40, SS18L2, SLIRP, PSMD11, ZFAND2A, LCMT1
